Organism: Homo sapiens
Source: Harmonizome dataset PFOCR Pathway Figure Associations 2023
Set type: pathway

Genes (12):
CARD8, MYD88, NOD2, TLR1, TLR10, TLR3, TLR5, TLR6, TLR8, TLR9, TOLLIP, TRAF6

Gene list: PMC2679127__F2
PRRs and their corresponding ligands (Pathway Figure Optical Character Recognition, )
Study: PMC2679127
Link: https://pfocr.wikipathways.org/figures/PMC2679127__F2.html
